# peroxisome biogenesis disorder 7B

Organism: Xenopus laevis
Source: Alliance of Genome Resources disease annotations
Evidence codes: IEA electronic annotation

A peroxisomal biogenesis disorder that is characterized by the overlapping phenotypes of neonatal adrenoleukodystrophy and infantile Refsum disease and that has material basis in homozygous or compound heterozygous mutation in the PEX26 gene on chromosome 22q11.21.

Associated genes (1):
- pex26.L (peroxisomal biogenesis factor 26 L homeolog): implicated via orthology, IEA based on PEX26 (Hsa)

Identifier: DOID:0081436
Synonyms: PBD7B
Parent terms: is a autosomal recessive disease; is a peroxisomal biogenesis disorder
